Organism: Homo sapiens
Source: Harmonizome dataset GO Molecular Function Annotations 2025
Set type: molecular function
Association: gene-molecular function associations from curated gene annotations
Measurement: association by literature curation

Genes (12):
- SLC25A10 (solute carrier family 25 member 10)
- SLC26A1 (solute carrier family 26 member 1)
- SLC26A11 (solute carrier family 26 member 11)
- SLC26A2 (solute carrier family 26 member 2)
- SLC26A3 (solute carrier family 26 member 3)
- SLC26A4 (solute carrier family 26 member 4)
- SLC26A5 (solute carrier family 26 member 5)
- SLC26A6 (solute carrier family 26 member 6)
- SLC26A7 (solute carrier family 26 member 7)
- SLC26A8 (solute carrier family 26 member 8)
- SLC26A9 (solute carrier family 26 member 9)
- UCP2 (uncoupling protein 2)

Gene list: sulfate transmembrane transporter activity
Catalysis of the transfer of sulfate ions, SO4(2-), from one side of a membrane to the other. (Gene Ontology, GO_0015116)
Link: http://amigo.geneontology.org/amigo/term/GO:0015116
